cataract 36
Xenopus tropicalis, Alliance of Genome Resources disease annotations

A cataract that has material basis in homozygous mutation in the TDRD7 gene on chromosome 9q22.33.

Identifier: DOID:0110247
Synonyms: autosomal recessive congenital cataract 4; CATC4; CTRCT36; TDRD7-RELATED DISORDER
Parent terms: is a autosomal recessive disease; is a cataract
Evidence codes: IEA electronic annotation

Associated genes (1):
- tdrd7 (tudor domain containing 7): implicated via orthology, IEA based on TDRD7 (Hsa)
